Organism: Sus scrofa
Source: Gene Ontology annotations
Aspect: biological process
Evidence codes: IEA electronic annotation

Genes annotated directly (1):
- KCNA1 (potassium voltage-gated channel subfamily A member 1): involved in, IEA

GO term: detection of mechanical stimulus involved in sensory perception of touch
The series of events involved in the perception of touch in which a mechanical stimulus is received and converted into a molecular signal.
Identifier: GO:0050976
Synonyms: perception of touch, detection of mechanical stimulus; perception of touch, sensory detection of mechanical stimulus; perception of touch, sensory transduction of mechanical stimulus; sensory detection of mechanical stimulus during perception of touch; sensory transduction of mechanical stimulus during perception of touch; tactition, sensory detection of mechanical stimulus
Parent terms: is a detection of mechanical stimulus involved in sensory perception; part of sensory perception of touch
